positive regulation of reactive oxygen species biosynthetic process
Homo sapiens, Harmonizome dataset GO Biological Process Annotations

Any process that activates or increases the frequency, rate or extent of reactive oxygen species biosynthetic process. (Gene Ontology, GO_1903428)

Link: http://amigo.geneontology.org/amigo/term/GO:1903428
Set type: biological process
Association: gene-biological process associations from curated gene annotations
Measurement: association by literature curation

Genes (37):
- INSR (insulin receptor)
- DDAH2 (DDAH family member 2, ADMA-independent)
- JAK2 (Janus kinase 2)
- ICAM1 (intercellular adhesion molecule 1)
- HSP90AB1 (heat shock protein 90 alpha family class B member 1)
- KLF4 (KLF transcription factor 4)
- TLR4 (toll like receptor 4)
- AKT1 (AKT serine/threonine kinase 1)
- HBB (hemoglobin subunit beta)
- INS (insulin)
- SOD2 (superoxide dismutase 2)
- IL6 (interleukin 6)
- TLR2 (toll like receptor 2)
- HSP90AA1 (heat shock protein 90 alpha family class A member 1)
- TLR5 (toll like receptor 5)
- P2RX4 (purinergic receptor P2X 4)
- EGFR (epidermal growth factor receptor)
- PTGS2 (prostaglandin-endoperoxide synthase 2)
- TICAM1 (TIR domain containing adaptor molecule 1)
- NOS1AP (nitric oxide synthase 1 adaptor protein)
- AGTR2 (angiotensin II receptor type 2)
- CLU (clusterin)
- MAPK9 (mitogen-activated protein kinase 9)
- DDAH1 (dimethylarginine dimethylaminohydrolase 1)
- AIF1 (allograft inflammatory factor 1)
- RAB27A (RAB27A, member RAS oncogene family)
- AGT (angiotensinogen)
- PKD2 (polycystin 2, transient receptor potential cation channel)
- ASS1 (argininosuccinate synthase 1)
- IL1B (interleukin 1 beta)
- AGXT2 (alanine--glyoxylate aminotransferase 2)
- ITGB2 (integrin subunit beta 2)
- ZNF205 (zinc finger protein 205)
- IFNG (interferon gamma)
- EDN1 (endothelin 1)
- TNF (tumor necrosis factor)
- PTX3 (pentraxin 3)
